Organism: Homo sapiens
Source: Harmonizome dataset HMDB Metabolites of Enzymes
Set type: metabolite
Association: protein-metabolite associations by manual literature curation
Measurement: association by literature curation

Genes (50):
B3GALT5, B3GAT1, B3GNT5, CD1A, CD1B, CD1C, CD1D, CD1E, CPTP, ENPP7, GBA2, GBGT1, GLTP, GLTPD2, GM2A, GPAA1, LBP, NPC2, PIGA, PIGB, PIGC, PIGF, PIGG, PIGH, PIGK,
PIGL, PIGM, PIGN, PIGO, PIGP, PIGQ, PIGS, PIGT, PIGU, PIGV, PIGW, PIGX, PIGY, PIGZ, PLCD3, PLEKHA8, PLEKHA8P1, PSAP, SAMD8, SGMS1, SGMS2, SMPD1, SMPD2, SMPD3, SMPD4

Gene list: SM(d18:1/18:0)
Link: http://www.hmdb.ca/metabolites/HMDB01348
